ZFP36L1
Homo sapiens, Enrichr library Enrichr Submissions TF-Gene Coocurrence

Set type: genes that most often occur with a transcription factor in gene lists submitted by users
Resource: http://amp.pharm.mssm.edu/Enrichr

Genes (299):
ABCA1, ACTA2, ACTB, ACTG1, ACTN1, ADAMTS1, ADM, AHNAK, AKAP12, ALCAM, ANXA1, ANXA2, ANXA5, APOE, APP, ARID5B, ARL4C, ARRDC3, ATF3, ATF4, ATP1B1, AURKB, AXL, B2M, BASP1,
BCL6, BHLHE40, BTG1, BTG2, C3, CAPN2, CAV1, CCL2, CCN1, CCN2, CCND1, CCND2, CD44, CD74, CD81, CD9, CDKN1A, CEBPB, CEBPD, CELSR1, CITED2, CLIC4, CLU, CNN3, COL1A1,
COL1A2, COL4A1, COLEC11, COTL1, CSRP1, CST3, CSTB, CTDSP2, CTSB, CTSC, CTSH, CXCR4, CYP1B1, DDIT4, DDR2, DHRS3, DLC1, DNPEP, DPYSL2, DUSP1, DUSP4, DUSP5, DUSP6, EEF1A1, EFNA2,
EGR1, EGR2, EIF1, EMP1, EMP3, ENC1, ENO1, EPAS1, EPHA2, ERRFI1, ETS1, ETS2, EZR, F3, FABP5, FLNB, FN1, FOS, FOSB, FOSL2, FOXO1, FSTL1, FTH1, GADD45A, GADD45B,
GADD45G, GAPDH, GBP2, GDF15, GJA1, GLUL, GNAS, GRN, GSN, H1-2, HERPUD1, HES1, HHAT, HIF1A, HMOX1, HOOK2, HSP90AA1, HSP90AB1, HSP90B1, HSPA5, HSPA8, HSPB1, ICAM1, ID1, ID2,
ID3, IER2, IER3, IER5, IFITM2, IFITM3, IGFBP3, IGFBP4, IGFBP5, IGFBP7, IL6ST, INSIG1, IRF1, IRF2BP2, IRS2, ITGA6, ITGB1, ITGB5, ITM2B, ITM2C, IVNS1ABP, JAG1, JUN, JUNB, JUND,
KLF10, KLF2, KLF4, KLF6, KLF9, LAMC1, LDHA, LDLR, LGALS1, LGALS3, LGALS3BP, LITAF, LMNA, LRIG1, LY6E, MAF, MAFB, MAFF, MALAT1, MARCKS, MARCKSL1, MCL1, MFGE8, MGST1, MIDN,
MLF2, MMP14, MRPS12, MRPS7, MSN, MT2A, MYADM, MYC, MYH9, NCOA3, NDRG1, NEDD9, NFE2L2, NFIA, NFIB, NFIL3, NFKBIA, NFKBIZ, NOTCH1, NOTCH2, NR4A1, NR4A2, NRP1, NUPR1, ODC1,
PABPC1, PALLD, PDCD4, PDLIM1, PDPK1, PFKFB3, PFN1, PHLDA1, PIK3R1, PIM1, PKM, PLEC, PLIN2, PLK2, PLPP3, PMEPA1, PMP22, PNRC1, POLR1G, PPP1R15A, PRG2, PRKCSH, PRNP, PSAP, PTMA,
PTP4A3, PXDN, RGS2, RHOB, RHOC, RND3, RTN4, RUNX1, S100A10, S100A11, S100A4, S100A6, SAT1, SDC4, SELENOP, SERPINE1, SERPINE2, SERPINH1, SGK1, SLC2A1, SLC2A3, SLC38A2, SLC7A5, SMAD3, SMAD7,
SMIM29, SOCS3, SOX4, SOX9, SPARC, SPP1, SPRY1, SQSTM1, STAT1, STAT3, SULF2, TAGLN2, TCF4, TFRC, TGFBI, TGFBR2, TGIF1, TGM2, THBS1, TIMP1, TIMP2, TIMP3, TINAGL1, TNFAIP3, TNS1,
TNS3, TOB1, TPM1, TRAF3, TRIB1, TSC22D1, TSC22D3, TUBA1A, TUBA1B, TUBB, TXNIP, UBC, VCAN, VCL, VEGFA, VIM, WSB1, XBP1, YBX3, YWHAZ, ZFHX3, ZFP36, ZFP36L2, ZMIZ1
